GM1 gangliosidosis
Drosophila melanogaster, Alliance of Genome Resources disease annotations

A gangliosidosis that is characterized by progressive destruction of nerve cells in the brain and spinal cord and that has material basis in mutations in the gene encoding beta-galactosidase-1 (GLB1) resulting in build up of GM1 ganglioside.

Identifier: DOID:3322
Synonyms: Beta-Galactosidase-1 (GLB1) Deficiency; beta galactosidase 1 deficiency; Beta Galactosidase 1 Deficiency Disease; beta Galactosidase Deficiency; Beta Galactosidosis; Deficiencies, GLB1
Parent terms: is a gangliosidosis
Child terms with annotated genes: GM1 gangliosidosis type 3 (2); GM1 gangliosidosis type 2 (2); GM1 gangliosidosis type 1 (2)
Evidence codes: IEA electronic annotation

Associated genes (2):
- Ect3 (Ectoderm-expressed 3): implicated via orthology, IEA based on GLB1 (Hsa), Glb1 (Mmu)
- Gal (beta galactosidase): implicated via orthology, IEA based on GLB1 (Hsa), Glb1 (Mmu)
